GO term: regulation of TOR signaling
Species: Xenopus laevis
Database: Gene Ontology annotations
Description: Any process that modulates the frequency, rate or extent of TOR signaling.
Identifier: GO:0032006
Synonyms: regulation of target of rapamycin signaling pathway; regulation of target of rapamycin signalling pathway; regulation of TOR signaling pathway; regulation of TOR signalling pathway
Parent terms: is a regulation of intracellular signal transduction
Regulates: regulates TOR signaling
Child terms with annotated genes: negative regulation of TOR signaling (23); positive regulation of TOR signaling (22); regulation of TORC1 signaling (30)
Aspect: biological process
Evidence codes: IEA electronic annotation; ISS sequence or structural similarity

Genes annotated directly (4):
- lamtor3l.L (late endosomal/lysosomal adaptor, MAPK and MTOR activator 3 like L homeolog): acts upstream of or within, IEA
- flcn.S (folliculin S homeolog): acts upstream of or within, ISS
- gba1.L (glucosylceramidase beta 1 L homeolog): acts upstream of or within, IEA
- lamtor3.L (late endosomal/lysosomal adaptor, MAPK and MTOR activator 3 L homeolog): acts upstream of or within, IEA

Further genes annotated to more specific terms (43):
nprl2.S akt1s1.L sh3bp4.S castor2.S lamtor2.L sesn2.L rragd.L tsc2.L tmem127.L sesn3.L rnf152.S kics2.L rraga.L akt1s1.S akt1.S sesn1.L rnf152.L wdr24.L deptorl.S seh1l.L sesn3.S rragc.S gpr137b.L tbk1.L rraga.S
tbc1d7.L ikbke.L lamtor1.S samtor.S nprl3.L lamtor2.S klhl22.S kics2.S lamtor5.S castor2.L lamtor4.S atm.L klhl22.L castor1.L tmem127.S sh3bp4.L seh1l.S rragd.S
